sensory organ development
Homo sapiens, Harmonizome dataset GO Biological Process Annotations 2025

The process whose specific outcome is the progression of sensory organs over time, from its formation to the mature structure. (Gene Ontology, GO_0007423)

Link: http://amigo.geneontology.org/amigo/term/GO:0007423
Set type: biological process
Association: gene-biological process associations from curated gene annotations
Measurement: association by literature curation

Genes (75):
- SMOC1 (SPARC related modular calcium binding 1)
- MAB21L2 (mab-21 like 2)
- NEUROG2 (neurogenin 2)
- SMCHD1 (structural maintenance of chromosomes flexible hinge domain containing 1)
- NKX2-6 (NK2 homeobox 6)
- MYO7A (myosin VIIA)
- RBP4 (retinol binding protein 4)
- SIX4 (SIX homeobox 4)
- SOX2 (SRY-box transcription factor 2)
- SIX6 (SIX homeobox 6)
- FREM2 (FRAS1 related extracellular matrix 2)
- ASCL1 (achaete-scute family bHLH transcription factor 1)
- HIPK1 (homeodomain interacting protein kinase 1)
- MEIS1 (Meis homeobox 1)
- BHLHE22 (basic helix-loop-helix family member e22)
- CHD7 (chromodomain helicase DNA binding protein 7)
- ECE1 (endothelin converting enzyme 1)
- BMPR1B (bone morphogenetic protein receptor type 1B)
- SIX3 (SIX homeobox 3)
- PBX2 (PBX homeobox 2)
- SCO2 (synthesis of cytochrome C oxidase 2)
- ATOH7 (atonal bHLH transcription factor 7)
- SMG9 (SMG9 nonsense mediated mRNA decay factor)
- SALL2 (spalt like transcription factor 2)
- OLIG1 (oligodendrocyte transcription factor 1)
- MAB21L1 (mab-21 like 1)
- PAX6 (paired box 6)
- FZD5 (frizzled class receptor 5)
- MEIS2 (Meis homeobox 2)
- FOXE3 (forkhead box E3)
- MEIS3 (Meis homeobox 3)
- PAX2 (paired box 2)
- TGFB2 (transforming growth factor beta 2)
- ATOH1 (atonal bHLH transcription factor 1)
- BLOC1S3 (biogenesis of lysosomal organelles complex 1 subunit 3)
- ZDHHC16 (zDHHC palmitoyltransferase 16)
- GDF3 (growth differentiation factor 3)
- PBX4 (PBX homeobox 4)
- ATF6 (activating transcription factor 6)
- HIPK2 (homeodomain interacting protein kinase 2)
- CHRDL1 (chordin like 1)
- PAX4 (paired box 4)
- MAFB (MAF bZIP transcription factor B)
- PAX5 (paired box 5)
- MYO7B (myosin VIIB)
- OLIG2 (oligodendrocyte transcription factor 2)
- NEUROD6 (neuronal differentiation 6)
- DDI2 (DDI proteasomal shuttling factor 2)
- FOXC1 (forkhead box C1)
- NTF4 (neurotrophin 4)
- RAB18 (RAB18, member RAS oncogene family)
- ASCL2 (achaete-scute family bHLH transcription factor 2)
- NEUROD2 (neuronal differentiation 2)
- ABCB5 (ATP binding cassette subfamily B member 5)
- SLC39A5 (solute carrier family 39 member 5)
- PBX1 (PBX homeobox 1)
- NEUROD1 (neuronal differentiation 1)
- GATA3 (GATA binding protein 3)
- BHLHE23 (basic helix-loop-helix family member e23)
- ADAMTS18 (ADAM metallopeptidase with thrombospondin type 1 motif 18)
- OLIG3 (oligodendrocyte transcription factor 3)
- MSX1 (msh homeobox 1)
- SHROOM2 (shroom family member 2)
- SOX3 (SRY-box transcription factor 3)
- SIPA1L3 (signal induced proliferation associated 1 like 3)
- BHLHA15 (basic helix-loop-helix family member a15)
- NEUROG3 (neurogenin 3)
- AHI1 (Abelson helper integration site 1)
- CPAMD8 (C3 and PZP like alpha-2-macroglobulin domain containing 8)
- SH3PXD2B (SH3 and PX domains 2B)
- STRA6 (signaling receptor and transporter of retinol STRA6)
- NEUROG1 (neurogenin 1)
- WNT10A (Wnt family member 10A)
- PBX3 (PBX homeobox 3)
- PAX8 (paired box 8)
